GO term: NatA complex
Species: Macaca mulatta
Database: Gene Ontology annotations
Description: A conserved complex that catalyzes the transfer of an acetyl group to an N-terminal Ser, Ala, Gly, or Thr residue of a protein acceptor molecule. In Saccharomyces the complex includes Nat1p and Ard1p, and may contain additional proteins.
Identifier: GO:0031415
Synonyms: N-terminal acetyltransferase A complex
Parent terms: is a N-terminal protein acetyltransferase complex
Aspect: cellular component
Evidence codes: IBA biological aspect of ancestor; IEA electronic annotation

Genes annotated directly (5):
- NAA10 (N-alpha-acetyltransferase 10, NatA catalytic subunit): part of, IEA; IBA
- NAA11 (N-alpha-acetyltransferase 11, NatA catalytic subunit): part of, IBA; IEA
- NAA15 (N-alpha-acetyltransferase 15, NatA auxiliary subunit): part of, IEA; IBA
- NAA16 (N-alpha-acetyltransferase 16, NatA auxiliary subunit): part of, IEA; IBA
- NAA50 (N-alpha-acetyltransferase 50, NatE catalytic subunit): part of, IEA
